Organism: Gallus gallus
Source: Gene Ontology annotations
Aspect: biological process
Evidence codes: IEA electronic annotation

Genes annotated directly (1):
- GJA5 (gap junction protein alpha 5): involved in, IEA

GO term: bundle of His cell to Purkinje myocyte communication by electrical coupling
The process that mediates signaling interactions between a bundle of His cardiac muscle cell and a Purkinje myocyte by transfer of current between their adjacent cytoplasms via intercellular protein channels.
Identifier: GO:0086054
Synonyms: bundle of His cardiac muscle cell to Purkinje myocyte communication by electrical coupling
Parent terms: is a cell communication by electrical coupling involved in cardiac conduction; is a bundle of His cell to Purkinje myocyte communication
